# KM12

Organism: Homo sapiens
Source: Enrichr library DepMap WG CRISPR Screens Sanger CellLines 2019
Set type: genes whose CRISPR knockout reduces the fitness of a cancer cell line
Resource: https://depmap.org/

Genes (188):
ACIN1, ARL4A, ATP5PB, AZGP1, AZI2, BDP1, BNIP3, BORA, BRCA2, BRMS1L, BTAF1, BTF3, BUD13, CAB39, CCDC12, CCDC86, CD3D, CDAN1, CELSR2, CENATAC, CEP135, CEP192, CHCHD3, CHKA, CLPB,
CMC1, CNOT1, COX19, COX20, CTNNB1, CTPS1, CWF19L2, DAP, DDX51, DDX55, DEFB129, DET1, DHX33, DIS3, DNAAF10, DNAJC11, DNAJC19, DUSP4, EAPP, EEF1G, EIF2B1, EIF4G1, EIF4G2, EXOC2, FAM133A,
FAM133B, FAM204A, FAM25A, FAM50A, FNTB, FPGS, GABARAP, GMNN, GOT2, GRAP, GTF2H4, H2AB1, H2AC11, H2AC12, H2BC12, H2BC18, H2BC26, HIGD2A, HMGN5, IER3IP1, IFNA4, IMMT, IMPDH2, IPO7, IQCB1,
ISY1-RAB43, KAT5, KLF16, KPNA4, KRTAP12-4, KRTAP4-7, KRTAP5-7, LAGE3, LARP1B, MAP1LC3B, MBTPS1, MCTS1, MED12, MED29, METAP1, METTL18, MIMS1, MIOS, MT1B, MTX2, MYBL2, NACA, NAMPT, NELFE, NFYB,
NIPBL, NOC4L, NOP53, NXT1, OLA1, ORC3, PAF1, PDE6H, PELO, PFAS, PFDN1, PNISR, POLR2M, POM121, POU5F1, PPIE, PPP1R15B, PPP3CB, PRKACA, PRP4K, PSMG2, PTMA, PTMS, RAB10, RAB6A,
RALBP1, RB1CC1, RBM18, RBM48, RFC1, RGPD2, RGS13, RIC1, RNASEK, RPAIN, RPL10, RTTN, SART1, SASS6, SCAP, SCGB1C1, SFTA2, SHC1, SHLD1, SLC20A1, SLC25A38, SLC25A5, SLC7A1, SMS, SNAP23,
SNRNP48, SNRPC, STIL, STXBP3, SVBP, TEX19, TMEM167A, TMEM230, TOR1AIP2, TPM3, TPRKB, TROAP, TRPM7, TTF1, TUBB4B, TUBG2, UGT1A5, UQCRH, USP1, USP36, VMA22, VPS13D, VTI1B, WDR24, WDR46,
WDR48, WDR7, WRN, XRCC2, YWHAE, ZMAT2, ZMAT5, ZNF181, ZNF212, ZNF486, ZNF85, ZNF98, ZRSR2
